Organism: Nakaseomyces glabratus CBS 138
Source: Candida Genome Database phenotype annotations

Genes whose perturbation gives this phenotype (1):
- GLN3 (nitrogen-responsive transcriptional regulator GLN3): null, homozygous diploid, classical genetics PMID:27222014

Phenotype: utilization of nitrogen source: decreased (ammonium)
Parent terms: is a utilization of nitrogen source: decreased
